Organism: Homo sapiens
Source: miEAA, NPInter precursor

microRNAs (2):
hsa-mir-137, hsa-mir-32

microRNA set: NONHSAG022392
